Hydrops Fetalis
Homo sapiens, Enrichr library GeDiPNet 2023

Set type: genes associated with a disease
Resource: http://gedipnet.bicnirrh.res.in/

Genes (88):
FAT4 COL11A1 BSND GYPC ALG1 COL1A1 ASAH1 CCBE1 VAC14 FAS C1orf105 AHCY GBA1 SGPL1 FOXP3 DYNC2I2 THSD1 SPTA1 UBN1 IFT80 GUSB COL1A2 SOS2 AGGF1 GATA1
ADAMTS3 DYNC2H1 HBA2 PIGA CDAN1 BICD2 ATP1A2 MYOM1 PTH1R HADHB PKLR TRIP11 ALPK3 EPB41 TALDO1 CASP10 SOX18 LBR HRAS FLT4 FIG4 TMEM151B GRIP1 LIPA CHRNA1
RIT1 LZTR1 SPTB NMNAT2 CTSA NEB PIEZO1 COL2A1 CARS2 FLNB UROS RYR1 PIGC FOXC2 RASGRP1 FZD6 GALNT14 SLC26A2 HBA1 CYP21A2 KLF1 WNT7A PRKCD HADHA DYNC2I1
FASLG TAPT1 SLC17A5 AARS2 PRKAR1A PLD1 WDR35 PMM2 NEK1 NEU1 EPHB4 NEK9 GBE1
